# Mitochondrial neurogastrointestinal encephalomyopathy

Organism: Homo sapiens
Source: Orphanet rare diseases and associated genes

Mitochondrial NeuroGastroIntestinal Encephalomyopathy (MNGIE) syndrome is characterized by the association of gastrointestinal dysmotility, peripheral neuropathy, chronic progressive external ophthalmoplegia and leukoencephalopathy.

Associated genes (4):
- LIG3 (DNA ligase 3): disease-causing germline mutation(s), PMID:33855352
- POLG (DNA polymerase gamma, catalytic subunit): disease-causing germline mutation(s), PMID:12825077
- RRM2B (ribonucleotide reductase regulatory TP53 inducible subunit M2B): disease-causing germline mutation(s), PMID:19667227
- TYMP (thymidine phosphorylase): disease-causing germline mutation(s) (loss of function), PMID:21933806

Identifier: ORPHA:298
Parent terms: is a Rare disorder with ptosis; is a Mitochondrial DNA maintenance syndrome; is a Disorder of pyrimidine metabolism; is a Rare inborn error of metabolism with inflammatory bowel disease; is a Metabolic disease with intestinal involvement; is a Neurometabolic disease; is a Mitochondrial disease with peripheral neuropathy; is a Mitochondrial myopathy; is a Mitochondrial disease with epilepsy; is a Rare syndromic intellectual disability without multiple congenital anomalies/dysmorphic syndrome; is a Rare genetic neuromuscular disorder with ocular motility/alignment anomaly; is a Rare neuromuscular disorder with ocular motility/alignment anomaly
